Organism: Homo sapiens
Source: Harmonizome dataset GO Biological Process Annotations 2015
Set type: biological process

Genes (433):
ABLIM1, ACP5, ACVR2B, ADM, ALDH1A2, ALDH1A3, ALX1, ALX3, ALX4, AMBN, AMELX, AMTN, ANKRD11, APLP1, AQP1, AQP3, AQP5, AQP6, ARID5B, ASXL2, AXIN1, AXIN2, BAK1, BAX, BAZ1B,
BBS2, BBS4, BCL11B, BCL2, BCL2L11, BCOR, BGLAP, BHLHE41, BMP2, BMP4, BMP7, BMPR1A, BMPR1B, BMPR2, BRAF, BSG, CA2, CARM1, CCL2, CDSN, CDX1, CDX2, CELA1, CERT1, CHD7,
CHSY1, CHUK, CNTF, COL11A1, COL18A1, COL1A1, COL1A2, COL2A1, COL5A1, COL5A2, COL8A1, COL8A2, COL9A1, COMP, CRKL, CRX, CSF1, CSF3R, CSRNP1, CTNNA1, CTNNA2, CTNNB1, CUL1, CYP26B1, DCHS1,
DCN, DGCR2, DHRS3, DLC1, DLG1, DLX1, DLX2, DLX3, DSCAML1, E2F4, E2F5, EDA, EDAR, EDARADD, EFNB2, EGFR, EIF4A3, ELN, EMX1, ENAM, EP300, EPHB1, EPHB2, EPHB4, EREG,
ERRFI1, ETV7, EVL, EYA1, FAM20C, FAT4, FGD1, FGF10, FGF16, FGF2, FGF4, FGF8, FGFR1, FGFR2, FGFR3, FHL1, FKBP1A, FLI1, FLVCR1, FOXC1, FOXE1, FOXF1, FOXF2, FOXL1, FOXL2,
FOXN1, FRAS1, FST, FUZ, GAA, GAMT, GAS1, GATA4, GBA1, GCNT1, GCNT3, GCNT4, GDF11, GDF7, GJB6, GLG1, GLI2, GLI3, GMNN, GNAS, GRHL2, GRXCR1, GSC, GSK3B, HAND1,
HAND2, HAS2, HCCS, HDAC1, HDAC2, HHIP, HIPK1, HIPK2, HLX, HMGN1, HNF1B, HOXA11, HOXA3, HOXA4, HOXA5, HOXA6, HOXA7, HOXB1, HOXB2, HOXB3, HOXB4, HOXB5, HOXB6, HOXB7, HOXB8,
HOXC11, HOXC13, HOXC4, HOXC8, HOXC9, HOXD10, HOXD11, HOXD3, HOXD8, HOXD9, HRAS, HSPG2, HTR2B, HTRA1, HYAL1, HYAL2, ID1, ID2, ID3, IDUA, IFITM5, IFT122, IFT140, IFT80, IGF2,
IHH, IL7, INHBA, INSR, IRX5, ITGA2, ITGA6, ITGAX, ITGB4, JAG2, KAT6A, KDM2B, KDM6A, KLHL10, KLK4, KRT13, LAMA5, LAMB1, LEF1, LEFTY1, LFNG, LHX1, LHX3, LHX4, LHX8,
LHX9, LIF, LRP4, LRP5, LRP6, LTBP3, LTF, LY6H, MAPK1, MAPK3, MAPK8IP3, MATN1, MDFI, MEF2C, MEGF8, MEN1, MFN2, MKKS, MMP13, MMP14, MMP16, MMP20, MRTFB, MSX1, MYBPC3,
MYCN, MYF5, MYO5A, MYO7A, NCKAP1, NEK8, NEUROD1, NF1, NF2, NFIC, NIPBL, NKX2-3, NKX2-5, NKX3-2, NKX6-1, NLRP5, NODAL, NOG, NOTCH2, NPHP3, NRP1, ODAM, ONECUT2, OSR1, OSR2,
OVOL2, P2RX7, PAFAH1B1, PALB2, PAPPA2, PAX1, PAX2, PAX3, PAX4, PAX5, PAX6, PAX9, PCGF2, PCNT, PDGFA, PDGFC, PDGFRA, PDGFRB, PDX1, PERP, PHLDA2, PITX2, PITX3, PLAG1, PLEKHA1,
PLOD3, PNPLA6, PRKRA, PRKX, PROP1, PRRX1, PRRX2, PSEN1, PSEN2, PTCH1, PTEN, PTK2, RAB33B, RARB, RARG, RBP4, RELA, RFNG, RING1, RIPPLY1, RIPPLY2, ROR2, RSPO2, RUNX2, SATB2,
SCN5A, SDC1, SEMA6A, SERP1, SERPINB5, SETD2, SFRP2, SFTPB, SGPL1, SHANK3, SHH, SHOX2, SHROOM2, SIX1, SIX2, SIX4, SIX6, SKI, SLC24A4, SLC34A1, SLC6A4, SLC8A1, SLIT3, SMAD2, SMAD3,
SMARCA4, SMARCC1, SMO, SNAI1, SNAI2, SOSTDC1, SOX11, SOX3, SOX4, SOX8, SOX9, SP1, SP3, SP5, SPEF2, SRF, STAT6, STK40, STRA6, STX2, SYCP2, SYK, TAB1, TBX1, TBX15,
TBX2, TBX3, TBX4, TBXT, TCF15, TCF21, TCF7, TCF7L2, TENM3, TET2, TFAP2A, TGFB1, TGFB2, TGFB3, TGFBR1, TGFBR2, TGFBR3, TGM1, TH, THRB, TIPARP, TLE1, TLE2, TLE3, TLE5,
TMEM176B, TNC, TNFSF11, TP63, TRAF6, TREH, TSHZ3, TUFT1, TULP3, TWIST1, TWIST2, TWSG1, VANGL2, VAX2, VEGFA, VEGFC, WDR19, WDR48, WNT10A, WNT5A, WNT6, WNT7A, WNT7B, WNT9A, WNT9B,
WWOX, WWTR1, YY1, ZEB1, ZFAND5, ZMIZ1, ZNF22, ZNF335

Gene list: organ morphogenesis
Morphogenesis of an organ. An organ is defined as a tissue or set of tissues that work together to perform a specific function or functions. Morphogenesis is the process in which anatomical structures are generated and organized. Organs are commonly observed as visibly distinct structures, but may also exist as loosely associated clusters of cells that work together to perform a specific function or functions. (Gene Ontology, GO_0009887)
Link: http://amigo.geneontology.org/amigo/term/GO:0009887
